Phenotype: embryo phenotype
Species: Mus musculus
Database: Mouse Genome Informatics, Mammalian Phenotype annotations of single-gene genotypes
Description: the observable morphological and physiological characteristics of the manifested in a mammalian organism before birth, including embryonic and fetal stages and embryonic and extraembryonic tissues
Identifier: MP:0005380
Parent terms: is a mammalian phenotype
Child terms with annotated genes: abnormal embryo development (1367); abnormal extraembryonic tissue morphology (904); abnormal extraembryonic tissue physiology (335); abnormal embryonic tissue physiology (283); abnormal visceral endoderm morphology (66); abnormal visceral endoderm physiology (11); abnormal embryo morphology (1752)
Further genes annotated only to more specific terms: 2349

Genes whose perturbation gives this phenotype (6):
- Btbd18 (BTB domain containing 18): Btbd18<tm1Dean>/Btbd18<tm1Dean> PMID:28292424
- Nes (nestin): Nes<em1Pqt>/Nes<em1Pqt> PMID:34739481; Nes<em1Pqt>/Nes<em2Pqt> PMID:34739481
- Npl (N-acetylneuraminate pyruvate lyase): Npl<em2Avps>/Npl<em2Avps> PMID:37390204
- Polr1a (polymerase (RNA) I polypeptide A): Polr1a<em2Knwea>/Polr1a<+> PMID:37075751; Polr1a<em3Knwea>/Polr1a<+> PMID:37075751; Polr1a<em3Knwea>/Polr1a<em3Knwea> PMID:37075751; 4 more
- Ryr1 (ryanodine receptor 1, skeletal muscle): Ryr1<em2Zor>/Ryr1<+> PMID:31044239
- Socs4 (suppressor of cytokine signaling 4): Socs4<m1Nch>/Socs4<m1Nch> PMID:24809749
